Gene list: Lymphoid Hypoplasia MP:0002223
Species: Mus musculus
Database: Enrichr library MGI Mammalian Phenotype Level 4 2024
Set type: genes associated with a phenotype
Resource: http://www.informatics.jax.org/

Genes (14):
- Was (Wiskott-Aldrich syndrome)
- Fubp1 (far upstream element (FUSE) binding protein 1)
- Dcun1d1 (defective in cullin neddylation 1 domain containing 1)
- Fus (fused in sarcoma)
- Rab13 (RAB13, member RAS oncogene family)
- Sgpl1 (sphingosine phosphate lyase 1)
- Fads2 (fatty acid desaturase 2)
- Myc (Myc proto-oncogene, bHLH transcription factor)
- Traf2 (TNF receptor-associated factor 2)
- Polm (polymerase (DNA directed), mu)
- Prkdc (protein kinase, DNA activated, catalytic polypeptide)
- Rassf5 (Ras association (RalGDS/AF-6) domain family member 5)
- Eef1a2 (eukaryotic translation elongation factor 1 alpha 2)
- Sash3 (SAM and SH3 domain containing 3)
